# thymus development

Organism: Bos taurus
Source: Gene Ontology annotations
Aspect: biological process
Evidence codes: IEA electronic annotation; ISS sequence or structural similarity

The process whose specific outcome is the progression of the thymus over time, from its formation to the mature structure. The thymus is a symmetric bi-lobed organ involved primarily in the differentiation of immature to mature T cells, with unique vascular, nervous, epithelial, and lymphoid cell components.

Genes annotated directly (1):
- FADD (Fas associated via death domain): involved in, ISS; IEA

Genes annotated directly: involved in, IEA (7):
- FGF10 (fibroblast growth factor 10)
- FOXE1 (forkhead box E1)
- HAND2 (heart and neural crest derivatives expressed 2)
- HES1 (hes family bHLH transcription factor 1)
- RIPK3 (receptor interacting serine/threonine kinase 3)
- SHH (sonic hedgehog signaling molecule)
- ZBTB1 (zinc finger and BTB domain containing 1)

Further genes annotated to more specific terms (1):
AIRE

Identifier: GO:0048538
Parent terms: is a hematopoietic or lymphoid organ development; is a gland development
Child terms with annotated genes: thymus epithelium morphogenesis (1)
